Organism: Homo sapiens
Source: Enrichr library GWAS Catalog 2025
Set type: genes mapped to variants associated with a trait
Resource: https://www.ebi.ac.uk/gwas

Genes (14):
- GRXCR1 (glutaredoxin and cysteine rich domain containing 1)
- DRD2 (dopamine receptor D2)
- DLL1 (delta like canonical Notch ligand 1)
- PGAP1 (post-GPI attachment to proteins inositol deacylase 1)
- ATP8A1 (ATPase phospholipid transporting 8A1)
- A1CF (APOBEC1 complementation factor)
- ANKRD44 (ankyrin repeat domain 44)
- CIMAP3 (ciliary microtubule associated protein 3)
- PNP (purine nucleoside phosphorylase)
- TMPRSS5 (transmembrane serine protease 5)
- PRKG1 (protein kinase cGMP-dependent 1)
- CSTF2T (cleavage stimulation factor subunit 2 tau variant)
- PIP4P1 (phosphatidylinositol-4,5-bisphosphate 4-phosphatase 1)
- CHIA (chitinase acidic)

Gene list: INTERFERON ALPHA LEVELS IN SYSTEMIC LUPUS ERYTHEMATOSUS
